Set: HEC265 ENDOMETRIUM
Species: Homo sapiens
Database: Enrichr library Cancer Cell Line Encyclopedia
Set type: genes highly expressed in a cancer cell line relative to other lines
Resource: https://portals.broadinstitute.org/ccle/home

Genes (42):
KIRREL3-AS3, PSORS1C3, LINC00475, SHISA9, SLITRK2, CFAP58, VSTM1, LOC100287015, NXPE4, KCNRG, TRAV9-2, LOC100506271, VWA3B, HDAC10, ZNF540, SOX17, TRAV21, CASQ1, LGALS8-AS1, C6orf15, LOC145820, S100G, NMBR, LOC100506226, TMCO5A,
ALOXE3, ZNF230, LOC100507654, SLCO2B1, LOC286059, ZNF283, SFTA2, LOC100129620, CHRNG, EDN2, C20orf141, LINC00310, LOC100292680, CCDC134, TAAR2, CCNP, FAM86C1P
